# DG(20:4(8Z,11Z,14Z,17Z)/20:3(5Z,8Z,11Z)/0:0)

Organism: Homo sapiens
Source: Harmonizome dataset HMDB Metabolites of Enzymes
Set type: metabolite
Association: protein-metabolite associations by manual literature curation
Measurement: association by literature curation

Genes (120):
- BRAF (B-Raf proto-oncogene, serine/threonine kinase)
- GMIP (GEM interacting protein)
- PDZD8 (PDZ domain containing 8)
- SGMS1 (sphingomyelin synthase 1)
- RACGAP1 (Rac GTPase activating protein 1)
- DGKK (diacylglycerol kinase kappa)
- UNC13B (unc-13 homolog B)
- PLPP1 (phospholipid phosphatase 1)
- DGKG (diacylglycerol kinase gamma)
- RASSF1 (Ras association domain family member 1)
- UNC13C (unc-13 homolog C)
- PRKCH (protein kinase C eta)
- PLCD3 (phospholipase C delta 3)
- DGKB (diacylglycerol kinase beta)
- PLEKHM3 (pleckstrin homology domain containing M3)
- TRPC3 (transient receptor potential cation channel subfamily C member 3)
- DGKE (diacylglycerol kinase epsilon)
- AGK (acylglycerol kinase)
- TRPC7 (transient receptor potential cation channel subfamily C member 7)
- LPL (lipoprotein lipase)
- PLCD1 (phospholipase C delta 1)
- STAC3 (SH3 and cysteine rich domain 3)
- PLCE1 (phospholipase C epsilon 1)
- STAC (SH3 and cysteine rich domain)
- DGAT2L6 (diacylglycerol O-acyltransferase 2 like 6)
- LIPE (lipase E, hormone sensitive type)
- ARHGEF28 (Rho guanine nucleotide exchange factor 28)
- CDIPT (CDP-diacylglycerol--inositol 3-phosphatidyltransferase)
- PRKCZ (protein kinase C zeta)
- PLCZ1 (phospholipase C zeta 1)
- PNPLA4 (patatin like domain 4, phospholipase and triacylglycerol lipase)
- PRKCG (protein kinase C gamma)
- PRKD3 (protein kinase D3)
- PRKCD (protein kinase C delta)
- MYO9A (myosin IXA)
- LIPF (lipase F, gastric type)
- LIPC (lipase C, hepatic type)
- TRPC6 (transient receptor potential cation channel subfamily C member 6)
- PCYT1A (phosphate cytidylyltransferase 1A, choline)
- PLPP3 (phospholipid phosphatase 3)
- VAV2 (vav guanine nucleotide exchange factor 2)
- PLCB3 (phospholipase C beta 3)
- MOGAT1 (monoacylglycerol O-acyltransferase 1)
- PRKCE (protein kinase C epsilon)
- PLCH2 (phospholipase C eta 2)
- GAL3ST1 (galactose-3-O-sulfotransferase 1)
- PLCD4 (phospholipase C delta 4)
- PNLIPRP2 (pancreatic lipase related protein 2 (gene/pseudogene))
- PRKCA (protein kinase C alpha)
- DGKI (diacylglycerol kinase iota)
- UNC13A (unc-13 homolog A)
- RAPGEF2 (Rap guanine nucleotide exchange factor 2)
- ARHGEF2 (Rho/Rac guanine nucleotide exchange factor 2)
- CDS2 (CDP-diacylglycerol synthase 2)
- PNLIP (pancreatic lipase)
- ROCK1 (Rho associated coiled-coil containing protein kinase 1)
- AWAT1 (acyl-CoA wax alcohol acyltransferase 1)
- RAF1 (Raf-1 proto-oncogene, serine/threonine kinase)
- KSR2 (kinase suppressor of ras 2)
- DGAT1 (diacylglycerol O-acyltransferase 1)
- RASGRP1 (RAS guanyl releasing protein 1)
- ARHGAP29 (Rho GTPase activating protein 29)
- CEL (carboxyl ester lipase)
- KSR1 (kinase suppressor of ras 1)
- PNPLA2 (patatin like domain 2, triacylglycerol lipase)
- MOGAT2 (monoacylglycerol O-acyltransferase 2)
- RASSF5 (Ras association domain family member 5)
- ARAF (A-Raf proto-oncogene, serine/threonine kinase)
- DAGLB (diacylglycerol lipase beta)
- VAV1 (vav guanine nucleotide exchange factor 1)
- MYO9B (myosin IXB)
- CHN2 (chimerin 2)
- DGKA (diacylglycerol kinase alpha)
- PRKCQ (protein kinase C theta)
- ARHGAP45 (Rho GTPase activating protein 45)
- STAC2 (SH3 and cysteine rich domain 2)
- TNS2 (tensin 2)
- VAV3 (vav guanine nucleotide exchange factor 3)
- PLCB4 (phospholipase C beta 4)
- PITPNM1 (phosphatidylinositol transfer protein membrane associated 1)
- PLCG2 (phospholipase C gamma 2)
- CDC42BPA (CDC42 binding protein kinase alpha)
- PLEKHM1 (pleckstrin homology and RUN domain containing M1)
- PLCB2 (phospholipase C beta 2)
- DAGLA (diacylglycerol lipase alpha)
- PLCB1 (phospholipase C beta 1)
- DEF8 (differentially expressed in FDCP 8 homolog)
- PNLIPRP1 (pancreatic lipase related protein 1)
- CDC42BPB (CDC42 binding protein kinase beta)
- PRKD1 (protein kinase D1)
- PRKCI (protein kinase C iota)
- RASGRP3 (RAS guanyl releasing protein 3)
- DGKZ (diacylglycerol kinase zeta)
- PLEKHM1P1 (pleckstrin homology and RUN domain containing M1 pseudogene 1)
- MOGAT3 (monoacylglycerol O-acyltransferase 3)
- AKAP13 (A-kinase anchoring protein 13)
- CHN1 (chimerin 1)
- AWAT2 (acyl-CoA wax alcohol acyltransferase 2)
- PNPLA3 (patatin like domain 3, 1-acylglycerol-3-phosphate O-acyltransferase)
- CDC42BPG (CDC42 binding protein kinase gamma)
- RASGRP4 (RAS guanyl releasing protein 4)
- DGAT2 (diacylglycerol O-acyltransferase 2)
- CIT (citron rho-interacting serine/threonine kinase)
- PLPP2 (phospholipid phosphatase 2)
- CHPT1 (choline phosphotransferase 1)
- RASGRP2 (RAS guanyl releasing protein 2)
- DGKH (diacylglycerol kinase eta)
- ROCK2 (Rho associated coiled-coil containing protein kinase 2)
- PLCG1 (phospholipase C gamma 1)
- PGS1 (phosphatidylglycerophosphate synthase 1)
- PRKD2 (protein kinase D2)
- DGKQ (diacylglycerol kinase theta)
- CDS1 (CDP-diacylglycerol synthase 1)
- DGKD (diacylglycerol kinase delta)
- PNLIPRP3 (pancreatic lipase related protein 3)
- LIPG (lipase G, endothelial type)
- PRKCB (protein kinase C beta)
- PLCH1 (phospholipase C eta 1)
- SNTG1 (syntrophin gamma 1)
- SGMS2 (sphingomyelin synthase 2)

Link: http://www.hmdb.ca/metabolites/HMDB07545
